Gene list: BAG6
Species: Homo sapiens
Database: Harmonizome dataset NURSA Protein-Protein Interactions
Description: BCL2-associated athanogene 6. This gene was first characterized as part of a cluster of genes located within the human major histocompatibility complex class III region. This gene encodes a nuclear protein that is cleaved by caspase 3 and is implicated in the control of apoptosis. In addition, the protein forms a complex with E1A binding protein p300 and is required for the acetylation of p53 in response to DNA damage. Multiple transcript variants encoding different isoforms have been found for this gene. [provided by RefSeq, Jul 2008] (NCBI Entrez Gene Database, 7917)
Link: http://www.ncbi.nlm.nih.gov/gene/7917
Set type: interacting protein
Association: protein-protein associations by co-occurrence of proteins in complexes recovered using IP-MS
Measurement: protein complex by immuno-precipitation followed by mass spectrometry

Genes (2):
- GET4 (guided entry of tail-anchored proteins factor 4)
- UBL4A (ubiquitin like 4A)
